Organism: Caenorhabditis elegans
Source: WormBase phenotype annotations

Genes whose perturbation gives this phenotype (5):
- ina-1 (Integrin alpha ina-1): (allele) WBPaper00035198
- spo-11 (DNA topoisomerase (ATP-hydrolyzing);Meiotic recombination protein spo-11): (allele) WBPaper00032296
- unc-73 (CRAL-TRIO domain-containing protein;DH domain-containing protein;Rho guanine nucleotide exchange factor 26;Triple functional domain protein): (allele) WBPaper00035198
- mig-2 (Ras-related C3 botulinum toxin substrate 1;Signal recognition particle protein): (allele) WBPaper00035198
- ced-10 (Ras-related protein ced-10): (allele) WBPaper00035198

Phenotype: axon vesicle variant
Axons of animals exhibit variations in the gross structure or organization of its spherical, membrane-bound, fluid-filled organelles, compared to that observed in control animals.
Identifier: WBPhenotype:0000571
Parent terms: is a axon ultrastructure variant
